Disease: congenital myopathy 22A
Species: Xenopus laevis
Database: Alliance of Genome Resources disease annotations
Description: A congenital myopathy that is characterized by onset of muscle weakness in utero or soon after birth and that has material basis in homozygous or compound heterozygous mutation in the SCN4A gene on chromosome 17q23. Biallelic mutation in the SCN4A gene also causes severe fetal congenital myopathy 22B.
Identifier: DOID:0081354
Synonyms: classic congenital myopathy 22A; CMYO22A; CMYP22A
Parent terms: is a autosomal recessive disease; is a congenital myopathy
Evidence codes: IEA electronic annotation

Associated genes (2):
- scn4a.L (sodium channel, voltage gated, type IV alpha subunit L homeolog): implicated via orthology, IEA based on SCN4A (Hsa)
- scn4a.S (sodium channel, voltage gated, type IV alpha subunit S homeolog): implicated via orthology, IEA based on SCN4A (Hsa)
